Gene list: Brucellosis
Species: Homo sapiens
Database: Enrichr library Rare Diseases GeneRIF ARCHS4 Predictions
Set type: genes associated with a disease
Resource: https://www.ncbi.nlm.nih.gov/gene/about-generif

Genes (200):
LYN, MMP19, TAP1, ARHGAP30, IRAK2, SPI1, CYTH1, CASP4, CASP5, OSCAR, TOM1, GMIP, CD4, PLAUR, PTPN6, UNC93B1, BCL3, PIK3AP1, IRF7, OASL, CCR5, AQP9, LACTB, CTSZ, RASSF5,
CCRL2, SQOR, NCKAP1L, ARHGAP27, HK3, CYBA, ARRB2, CYTH4, FCER1G, CLEC4E, HLA-E, ISG20, MAN2B1, LSP1, PTAFR, MYO1G, LCP2, PIK3R5, TCIRG1, FGR, NPL, NFKB1, PLCB2, MGAT1, NCF1,
FMNL1, SIRPA, TRAF1, HCK, ITGAX, PLEKHO1, SMAP2, RELB, FCGRT, TNFAIP8, PFKFB3, CTSS, EFHD2, IRF5, VASP, SIGLEC1, STX11, IL27, PARVG, LAPTM5, SBNO2, MYO1F, THEMIS2, GPSM3, ICAM1,
MYO9B, EMILIN2, HLA-B, NCF1C, ADORA2A, SECTM1, ACSL1, TICAM1, CD68, LILRA6, ADA2, GPR132, PPP1R18, AOAH, SELPLG, TYROBP, HCLS1, STAT6, APOL3, CD274, RPS6KA1, CCR1, LRRC25, CD53, TNFRSF1B,
MPEG1, CSF2RB, VAV1, CD40, NLRC5, VSIR, NINJ1, TLR2, CASP1, WAS, IRF9, PLEK, MYD88, IFI30, TNIP1, NFKBIE, NOD2, MX2, LCP1, GRN, RNF19B, SIGLEC9, BCL2A1, TLR8, LGALS9,
GBP2, RAC2, SOCS3, PPM1M, LILRB4, ADGRE2, CYBB, NFAM1, RNF149, IL1RN, NCF1B, IRF1, PILRA, EVI2B, SLC2A6, IL10RA, SLAMF1, IL15RA, AMPD3, C5AR1, DHX58, EHD1, FERMT3, OGFR, GRAMD1A,
APOBR, LITAF, CEBPB, NFKB2, LILRB3, PRKCD, TYMP, ARHGAP45, NCF2, MSC, HLA-A, TBXAS1, TNFAIP2, C3AR1, WIPF1, MOB3C, AP5B1, LILRA3, NCF4, TNF, ZC3H12A, APBB1IP, CORO1A, PTPRE, DOCK2,
SLAMF7, ELF4, SOD2, PARP12, IL6R, SLC43A2, LILRB2, TRIM25, PIM3, TNFRSF14, ARHGAP25, RIN3, EPSTI1, HELZ2, ADGRE5, SLC15A3, LILRB1, ARAP1, STXBP2, ADAM8, GPR84, IL17RA, PLEKHO2, IFNGR2, RHOG
